Organism: Mus musculus
Source: miEAA, miRTarBase mature

microRNAs (3):
- mmu-miR-15a-5p
- mmu-miR-181a-5p
- mmu-miR-301b-3p

microRNA set: Pi4k2a
